MYBPH (Homo sapiens): relations recorded in MSigDB transcription factor motif sets

MYBPH has its expression controlled by ATF4; BACH1; HNF4A; ITGAL; JUN; MAZ; MYOD1; NFE2; PAX4; REPIN1; TFAP4; UBP1.